Organism: Mus musculus
Source: Gene Ontology annotations
Aspect: biological process
Evidence codes: IEP expression pattern; IMP mutant phenotype

Genes annotated directly (6):
- Dspp (dentin sialophosphoprotein): acts upstream of or within, IMP PMID:16937369
- Hes1 (hes family bHLH transcription factor 1): involved in, IEP PMID:15821257
- Hes5 (hes family bHLH transcription factor 5): involved in, IEP PMID:15821257
- Hey1 (hairy/enhancer-of-split related with YRPW motif 1): involved in, IEP PMID:15821257
- Lhx1 (LIM homeobox protein 1): involved in, IMP PMID:17610272
- Pax8 (paired box 8): involved in, IEP PMID:1723950

Further genes annotated to more specific terms (2):
Pkd2, Wt1

GO term: S-shaped body morphogenesis
The process in which the S-shaped body is generated and organized. The S-shaped body is the successor of the comma-shaped body that contributes to the morphogenesis of the nephron.
Identifier: GO:0072050
Parent terms: is a anatomical structure morphogenesis; part of nephron morphogenesis
Child terms with annotated genes: metanephric S-shaped body morphogenesis (4)
